TIGD6 (tigger transposable element derived 6)
Homo sapiens, ChEA3, ARCHS4 co-expression library

Content: the 300 genes whose expression follows the factor's most closely across public RNA-seq samples

Co-expressed genes (300):
TRPV5 PRICKLE4 RPL22L1 DND1 RPL37 KCNK18 ATAD3C ATP5F1EP1 MTND6P20 RPS13P2 SORD GTF2A2 DDTL SNX2P2 MTREX SLC39A4 NDUFB6 PFDN2 RPS27L MRPL24 SAMD11 MED28P1 COX20 SLC4A1APP2 LTB4R2
TKFC SLC5A2 PET100 ELOC SCRN3 NETO1 POLR2L TAS2R14 COX17 MEA1 NDUFA7 TSGA10 CYCSP40 STEAP1 NUCKS1P1 UQCRQ UBE2Q2P9 BCKDK ZNF169 GTF2H2 MRPL14 POLR2K GGCX MSRB2 RPL35AP12
TMEM134 CATSPERH MALSU1 MESP1 CHRNE COMT MYO6 IMMP1L PPIA AAGAB PBX2 SEC61G PIGP ATXN7L3 NDUFAF4 MRPL30 TMEM41A ANKRD37 COX16 ZBED11 YTHDF1P1 CSAG3 TMA16P2 ATXN2 POLR3H
ZNF665 RPS20 ATPAF2 UQCC2 ZCRB1 CLIC2 TRIM49D1 SETMAR CCNH MSANTD3 POP4 RBX1 CDC14C CLCC1 MRPL57 SBF1 OR7E38P HYPK NENF AP4M1 CSNK1G2 TCEAL3 COX7B GADD45GIP1 ZNF345
MRPS33 SFT2D3 SNRNP70 MINK1 PRAC2 LENG8 MMUT MRPL47 GCSH TIMM8B PET117 SRRM2 NUFIP1P1 RTL8A SPRYD4 CALM3 RNF44 PPP1R9B TLE5 ATP5MF BTBD2 NDUFAF3 NDUFAB1 CDCA4P1 DDX28
PLCG1 TSLIG1 MND1 HSPE1 IQSEC1 RAD51C CSAG1 MGST2 GRK2 UTP11 CENATAC TMEM14A PPP3R1 NXF4 MTND2P40 NEURL4 RXYLT1 PTGDR2 EI24 OXSM CIC G6PC3 KBTBD7 IRF2BPL JPT1
UQCRFS1 MAPK8IP3 ZNF511 DARS1 PRRC2A SKI GRIN3B CBX4 PSMG4 CFAP36 PTGR2 EIF5AL1 ARHGEF1 DGKZ PTCD1 DDX17 HOXC6 SUN2 ZNG1B GSX1 ZNF274 PRKACA SRPK3 CLUL1 ECI2
TAF11 TM2D2 CCDC183 RMND5B MRPS28 HIGD2A GTPBP6 COX18 RO60 CHCHD5 SEPTIN9 ACOT13 ZNF622 IFT38 RCC2 DNASE2B GAPVD1 SMDT1 OR10H5 RPL5P33 PITPNM1 PIGM HNRNPL PPP6R1 SLC25A33
BAG6 ZC3H7B TRMT112 TBX5 SLC35D4 HDAC7 POLN SREBF2 DNM2 MRPL20 GNB1 ZNF143 IGKV2-4 EPM2AIP1 PRR12 TMEM259 ARMC5 NBEAL2 P2RX5-TAX1BP3 SEC61B INTS1 MPRIP LIN7B SEC11C TRMT10C
PPP1R12C MED9 CWC15 ZER1 AKR7L HNRNPUL2 DDX55 DENND4B LRTOMT CD63 ULK1 DNLZ MAGEA10 GIGYF1 PRELID3A PEX3 ARAP1 OCIAD2 KLHL20 CNN2 ATP6V1F MT-CYB BTG3 WDTC1 GRM6
EIF1B EHBP1L1 LHFPL5 YIPF6 RPF1 NUDT16L2P UQCR11 PTRH1 TMEM186 UAP1 DPH5 RERE DCAF15 RNF39 NDUFB4 SPTAN1 PKN1 ANKRD54 KRT17P6 UBE2T INPPL1 NDUFV3 ZNF557 ZNF713 PI4KA
MYH9 PACRGL DYNLT2B PRRC2B LLPH ARHGEF11 IFT22 ACOXL FANCF TUSC3 SMIM10L1 ODAD2P1 DAB2IP MLLT6 ZMIZ2 CENPL SPTBN1 CMC2 ZNRF2P2 CHRM5 NDUFAF2 DEFB125 CLSTN1 CLSTN3 OR51G1
